Organism: Homo sapiens
Source: Harmonizome dataset GeneRIF Biological Term Annotations
Set type: biological term
Association: gene-biological term associations from literature-supported statements describing functions of genes
Measurement: association by literature curation

Genes (17):
- HDAC2 (histone deacetylase 2)
- VEGFA (vascular endothelial growth factor A)
- ORMDL3 (ORMDL sphingolipid biosynthesis regulator 3)
- BNIP3 (BCL2 interacting protein 3)
- PELP1 (proline, glutamate and leucine rich protein 1)
- ZPBP2 (zona pellucida binding protein 2)
- FOXO4 (forkhead box O4)
- NTHL1 (nth like DNA glycosylase 1)
- KCNK3 (potassium two pore domain channel subfamily K member 3)
- TRADD (TNFRSF1A associated via death domain)
- PABPC4 (poly(A) binding protein cytoplasmic 4)
- POLH (DNA polymerase eta)
- YWHAQ (tyrosine 3-monooxygenase/tryptophan 5-monooxygenase activation protein theta)
- DR1 (down-regulator of transcription 1)
- GSDME (gasdermin E)
- DRAP1 (DR1 associated protein 1)
- TNKS (tankyrase)

Gene set: masks
